Organism: Homo sapiens
Source: DGIdb

Targets (5):
- PGF (placental growth factor): inhibitor; ChEMBL, TTD
- VEGFA (vascular endothelial growth factor A): antibody, inhibitor; ChEMBL, MyCancerGenome, PharmGKB, TALC, TTD, TdgClinicalTrial
- VEGFC (vascular endothelial growth factor C): PharmGKB
- VEGFB (vascular endothelial growth factor B): antibody; MyCancerGenome, PharmGKB, TTD
- PIGF (phosphatidylinositol glycan anchor biosynthesis class F): antibody, inhibitor; MyCancerGenome, TALC

Compound: AFLIBERCEPT
